negative regulation of T-helper cell differentiation
Homo sapiens, Gene Ontology annotations

Any process that stops, prevents, or reduces the frequency, rate or extent of T-helper cell differentiation.

Identifier: GO:0045623
Synonyms: down regulation of T-helper cell differentiation; down-regulation of T-helper cell differentiation; downregulation of T-helper cell differentiation
Parent terms: is a negative regulation of CD4-positive, alpha-beta T cell differentiation; is a regulation of T-helper cell differentiation; is a negative regulation of immune response
Regulates: negatively regulates T-helper cell differentiation
Child terms with annotated genes: negative regulation of T-helper 1 cell differentiation (3); negative regulation of T-helper 2 cell differentiation (3); negative regulation of T-helper 17 cell differentiation (14)
Aspect: biological process
Evidence codes: ISS sequence or structural similarity

Genes annotated directly (1):
- RC3H1 (ring finger and CCCH-type domains 1): involved in, ISS

Further genes annotated to more specific terms (16):
- ANXA1 (annexin A1)
- ASCL2 (achaete-scute family bHLH transcription factor 2)
- CD69 (CD69 molecule)
- FOXP3 (forkhead box P3)
- IL2 (interleukin 2)
- JAK3 (Janus kinase 3)
- LGALS1 (galectin 1)
- LOXL3 (lysyl oxidase like 3)
- RC3H2 (ring finger and CCCH-type domains 2)
- SMAD7 (SMAD family member 7)
- SOCS5 (suppressor of cytokine signaling 5)
- STAT5A (signal transducer and activator of transcription 5A)
- TBX21 (T-box transcription factor 21)
- TNFSF18 (TNF superfamily member 18)
- TNFSF4 (TNF superfamily member 4)
- ZC3H12A (zinc finger CCCH-type containing 12A)
